Organism: Homo sapiens
Source: DISEASES (Jensen lab), knowledge channel; confidence from 1 to 5

Genes annotated directly (3):
- GALNT3 (polypeptide N-acetylgalactosaminyltransferase 3): confidence 5, MedlinePlus
- KL (klotho): confidence 5, MedlinePlus
- FGF23 (fibroblast growth factor 23): confidence 5, MedlinePlus

Term: hyperphosphatemic familial tumoral calcinosis
A calcinosis characterized by autosomal recessive inheritance of elevated blood calcium levels and calcium phosphate crystals in cutaneous and subcutaneous tissues that has material basis in mutation in the GALNT3 gene, the FGF23 gene, or the KL gene.
Identifier: DOID:0111063
Synonyms: cortical hyperostosis with hyperphosphatemia; familial hyperphosphatemic tumoral calcinosis/hyperphosphatemic hyperostosis syndrome; familial Teutschlaender disease; HFTC; HHS; hypercalcemic tumoral calcinosis
Parent terms: is a hyperphosphatemia; is a autosomal recessive disease; is a calcinosis; is a inherited metabolic disorder
